Relations of Homo sapiens ZNF562 in curated interaction databases, through Pathway Commons

ZNF562 interacts with CBX5 (IntAct/BioGRID) [PMID 26186194, 28514442]; CUL3 (BioGRID) [PMID 35563538]; ELAVL1 (BioGRID) [PMID 19322201]; ISLR (IntAct/BioGRID) [PMID 26186194, 28514442, 33961781]; KBTBD6 (BioGRID) [PMID 26186194]; KNG1 (IntAct/BioGRID) [PMID 26186194, 28514442, 33961781]; MDM2 (BioGRID) [PMID 33961781]; NPW (BioGRID) [PMID 33961781]; PRAME (IntAct/BioGRID) [PMID 26186194, 28514442, 33961781]; RNF187 (IntAct/BioGRID) [PMID 26186194, 28514442, 33961781]; RRBP1 (IntAct/BioGRID) [PMID 30021884]; SMARCAD1 (IntAct/BioGRID) [PMID 26186194, 28514442, 33961781]; TEX19 (BioGRID) [PMID 33961781]; TRIM28 (BioGRID) [PMID 33961781]; TRIM39 (IntAct/BioGRID) [PMID 26186194, 28514442, 33961781]; TRIM41 (IntAct/BioGRID) [PMID 26186194, 28514442, 33961781]; ZNF561 (IntAct/BioGRID) [PMID 26186194, 28514442, 33961781]; ZNF836 (BioGRID) [PMID 33961781].